Organism: Homo sapiens
Source: miEAA, miRTarBase mature

microRNAs (2):
- hsa-miR-26b-5p
- hsa-miR-335-5p

microRNA set: TPO
